mitochondrion (part 2 of 6)
Mus musculus, Gene Ontology annotations

A semiautonomous, self replicating organelle that occurs in varying numbers, shapes, and sizes in the cytoplasm of virtually all eukaryotic cells. It is notably the site of tissue respiration.

Identifier: GO:0005739
Synonyms: mitochondria
Parent terms: is a intracellular membrane-bounded organelle; part of cytoplasm
Child terms with annotated genes: mitochondrial envelope (895); mitochondrial matrix (446); mitochondrial protein-containing complex (185)
Aspect: cellular component
Evidence codes: EXP inferred from experiment; HDA high-throughput direct assay; IBA biological aspect of ancestor; IC inferred by curator; IDA direct assay; IEA electronic annotation; IMP mutant phenotype; ISA sequence alignment; ISO sequence orthology; ISS sequence or structural similarity; NAS non-traceable author statement; TAS traceable author statement

Genes annotated directly, continued:
- Rab1b: located in, HDA PMID:18614015
- Maoa: is active in, IBA | located in, HDA (part of heart) PMID:14651853; HDA (part of liver) PMID:14651853; HDA (part of brain) PMID:14651853; HDA (part of metanephros) PMID:14651853; 4 more
- Sfxn3 (sideroflexin 3): located in, HDA PMID:18614015; IEA; ISO; ISA PMID:11274051
- Agk: located in, HDA PMID:18614015; IEA; ISO
- Asah2: located in, HDA (part of liver) PMID:14651853; HDA (part of brain) PMID:14651853; HDA (part of metanephros) PMID:14651853; HDA PMID:18614015; 3 more
- Khdc3: located in, IDA PMID:25936915; IEA
- Acsm1: located in, IDA PMID:12709059; HDA (part of heart) PMID:14651853; HDA (part of liver) PMID:14651853; HDA (part of brain) PMID:14651853; 3 more
- Slc25a42: is active in, IBA | located in, HDA PMID:18614015; IEA; ISO
- Smcp (sperm mitochondria-associated cysteine-rich protein): located in, IDA PMID:8916043
- Mims1: located in, HDA PMID:18614015; IDA PMID:29618611
- Cox6b1: is active in, IBA | located in, HDA (part of heart) PMID:14651853; HDA (part of liver) PMID:14651853; HDA (part of brain) PMID:14651853; HDA (part of metanephros) PMID:14651853; 3 more
- Ak3: located in, HDA (part of heart) PMID:14651853; HDA (part of liver) PMID:14651853; HDA (part of brain) PMID:14651853; HDA (part of metanephros) PMID:14651853; 4 more
- Braf: is active in, IBA | located in, IDA (part of motor neuron; part of future spinal cord) PMID:16116448
- Hebp1: located in, HDA (part of heart) PMID:14651853; HDA (part of liver) PMID:14651853; HDA (part of brain) PMID:14651853; HDA (part of metanephros) PMID:14651853
- Gfm2: located in, HDA PMID:18614015; IEA
- Adck2: is active in, IBA | located in, HDA PMID:18614015; IDA PMID:31480808; IEA; ISO
- Atp5pb: located in, HDA (part of heart) PMID:14651853; HDA (part of liver) PMID:14651853; HDA (part of brain) PMID:14651853; HDA (part of metanephros) PMID:14651853; 3 more
- Fsip2: located in, HDA PMID:18614015
- Chat: located in, HDA PMID:18614015
- Clybl: is active in, IEA; ISO | located in, HDA PMID:18614015; IEA
- Ndufaf2: is active in, IBA | located in, ISO; ISS; IEA
- Atp5mg: is active in, IBA | located in, HDA (part of heart) PMID:14651853; HDA (part of liver) PMID:14651853; HDA (part of brain) PMID:14651853; HDA (part of metanephros) PMID:14651853; 3 more
- Cltc: located in, HDA (part of heart) PMID:14651853; HDA (part of liver) PMID:14651853; HDA (part of brain) PMID:14651853; HDA (part of metanephros) PMID:14651853
- Ndufa8: located in, HDA (part of heart) PMID:14651853; HDA (part of liver) PMID:14651853; HDA (part of brain) PMID:14651853; HDA (part of metanephros) PMID:14651853; 4 more
- Pcx (pyruvate carboxylase): is active in, IBA | located in, HDA (part of heart) PMID:14651853; HDA (part of liver) PMID:14651853; HDA (part of brain) PMID:14651853; HDA (part of metanephros) PMID:14651853; 3 more
- Slc25a25: is active in, IBA | located in, IDA PMID:15054102; HDA PMID:18614015; IDA (part of liver) PMID:23344948; ISO; 1 more
- Mrpl55: located in, HDA PMID:18614015; ISS; IEA; ISO
- Pde12: is active in, IBA | located in, HDA PMID:18614015
- mt-Co3: is active in, IBA | located in, HDA PMID:18614015
- Armcx3: is active in, IBA | located in, IDA (part of hippocampal neuron) PMID:22569362; IEA
- Oat: is active in, IDA PMID:3170611; IBA | located in, HDA (part of heart) PMID:14651853; HDA (part of liver) PMID:14651853; HDA (part of brain) PMID:14651853; HDA (part of metanephros) PMID:14651853; 3 more
- Coq3: is active in, IBA | located in, HDA PMID:18614015; IEA; ISO
- Hk2: located in, HDA PMID:18614015; ISO
- Gps2: located in, IDA PMID:29499132; IEA; ISO
- Uqcc1: is active in, IBA | located in, HDA PMID:18614015
- Pdha1: located in, HDA (part of heart) PMID:14651853; HDA (part of liver) PMID:14651853; HDA (part of brain) PMID:14651853; HDA (part of metanephros) PMID:14651853; 4 more
- Chchd2l2: located in, HDA PMID:18614015
- Mrps9: located in, HDA PMID:18614015; ISS; IEA; ISO
- Acads: is active in, IBA | located in, HDA (part of heart) PMID:14651853; HDA (part of liver) PMID:14651853; HDA (part of brain) PMID:14651853; HDA (part of metanephros) PMID:14651853; 3 more
- Timm10: located in, HDA (part of heart) PMID:14651853; HDA (part of liver) PMID:14651853; HDA (part of brain) PMID:14651853; HDA (part of metanephros) PMID:14651853; 3 more
- Aldh5a1: is active in, IBA | located in, HDA (part of heart) PMID:14651853; HDA (part of liver) PMID:14651853; HDA (part of brain) PMID:14651853; HDA (part of metanephros) PMID:14651853; 4 more
- Mrpl43: located in, HDA PMID:18614015; IEA; ISO
- Traf3: is active in, IEA; ISO | located in, ISS; IEA; ISO
- Gsta4: located in, IDA PMID:12020353; IEA
- Timmdc1: is active in, IBA | located in, HDA PMID:18614015; IEA; ISO
- Ndufaf5: is active in, IBA | located in, HDA PMID:18614015; IEA; ISO
- Mdh1: located in, HDA PMID:18614015
- Cmc1 (C-X9-C motif containing 1): is active in, IBA | located in, HDA PMID:18614015; ISS; IEA; ISO
- Anxa10: located in, HDA (part of heart) PMID:14651853; HDA (part of liver) PMID:14651853; HDA (part of brain) PMID:14651853; HDA (part of metanephros) PMID:14651853
- Suclg1: is active in, IBA; IEA; ISO | located in, HDA (part of heart) PMID:14651853; HDA (part of liver) PMID:14651853; HDA (part of brain) PMID:14651853; HDA (part of metanephros) PMID:14651853; 2 more
- Lgals12: located in, IDA PMID:11435439
- Gtpbp10: is active in, IBA | located in, HDA PMID:18614015
- Casp9: is active in, IEA; ISO
- Mlycd: located in, HDA (part of liver) PMID:14651853; HDA (part of brain) PMID:14651853; HDA (part of metanephros) PMID:14651853; HDA PMID:18614015; 3 more
- Mtln: located in, IDA PMID:30796188; IDA PMID:32393776; IEA; ISO
- Ldhal6b: located in, HDA PMID:18614015
- Mrpl17: located in, HDA PMID:18614015; ISS; IEA; ISO
- Tfam: is active in, IDA PMID:2628167 | located in, HDA (part of heart) PMID:14651853; HDA (part of liver) PMID:14651853; HDA (part of brain) PMID:14651853; HDA (part of metanephros) PMID:14651853; 5 more
- Hk1: located in, HDA (part of heart) PMID:14651853; HDA (part of liver) PMID:14651853; HDA (part of brain) PMID:14651853; HDA (part of metanephros) PMID:14651853; 5 more
- Ivd: is active in, IBA | located in, HDA (part of heart) PMID:14651853; HDA (part of liver) PMID:14651853; HDA (part of brain) PMID:14651853; HDA (part of metanephros) PMID:14651853; 3 more
- Mterf1b: located in, HDA PMID:18614015; ISS; IEA; ISO
- Pink1: is active in, IBA; ISO | located in, HDA PMID:18614015; IDA PMID:31536960; ISO; ISS; 1 more
- Dusp21: located in, ISS PMID:18385140
- Armc1: located in, HDA PMID:18614015; ISS; IEA; ISO
- Ccdc51 (coiled-coil domain containing 51): located in, HDA PMID:18614015; IEA; ISO
- Mrps25: located in, HDA (part of heart) PMID:14651853; HDA (part of liver) PMID:14651853; HDA (part of brain) PMID:14651853; HDA (part of metanephros) PMID:14651853; 4 more
- Rilp: located in, HDA PMID:18614015
- Prss35: located in, HDA PMID:18614015
- Micu1: is active in, IDA PMID:27818145; IEA; ISO | located in, HDA PMID:18614015; ISO
- Cct7: located in, HDA PMID:18614015
- Dhx29: located in, HDA PMID:18614015
- Coq2 (coenzyme Q2 4-hydroxybenzoate polyprenyltransferase): located in, HDA PMID:18614015
- Pcbd2: located in, HDA PMID:18614015
- Isoc2a (isochorismatase domain containing 2a): located in, HDA PMID:18614015
- Ppa2: is active in, IBA | located in, HDA (part of heart) PMID:14651853; HDA (part of liver) PMID:14651853; HDA (part of brain) PMID:14651853; HDA (part of metanephros) PMID:14651853; 4 more
- Msra: located in, EXP PMID:15924425; HDA PMID:18614015; EXP PMID:20368336; IDA PMID:21079812; 3 more
- Rhot2: located in, HDA PMID:18614015; IEA; ISO
- Gldc: is active in, IBA | located in, HDA PMID:18614015; ISS; IEA; ISO
- Pex11b: located in, IDA PMID:14651853
- Gad1 (glutamate decarboxylase 1): located in, HDA (part of heart) PMID:14651853; HDA (part of liver) PMID:14651853; HDA (part of brain) PMID:14651853; HDA (part of metanephros) PMID:14651853
- Sdhd (succinate dehydrogenase complex, subunit D, integral membrane protein): is active in, IMP PMID:15572694 | located in, HDA (part of liver) PMID:14651853; HDA (part of brain) PMID:14651853; HDA (part of metanephros) PMID:14651853; IMP PMID:15572694; 4 more
- Nubpl: is active in, IBA | located in, HDA PMID:18614015; IEA; ISO
- Lias: is active in, IDA PMID:11389890; IBA | located in, IDA PMID:11389890; HDA (part of liver) PMID:14651853; HDA (part of brain) PMID:14651853; HDA (part of metanephros) PMID:14651853; 2 more
- Mrpl57: located in, HDA PMID:18614015; IEA; ISO
- Cyc1: is active in, IBA | located in, HDA (part of heart) PMID:14651853; HDA (part of liver) PMID:14651853; HDA (part of brain) PMID:14651853; HDA (part of metanephros) PMID:14651853; 2 more
- Casq1: located in, HDA (part of heart) PMID:14651853; HDA (part of liver) PMID:14651853; HDA (part of brain) PMID:14651853; HDA (part of metanephros) PMID:14651853
- Atpaf2: is active in, IBA | located in, HDA PMID:18614015
- Coa5: is active in, IBA | located in, HDA PMID:18614015; IEA; ISO
- Gsta2 (glutathione S-transferase, alpha 2 (Yc2)): located in, IDA PMID:15100242; IEA
- mt-Tt: located in, TAS PMID:7332926
- Idh2: is active in, IBA | located in, HDA (part of heart) PMID:14651853; HDA (part of liver) PMID:14651853; HDA (part of brain) PMID:14651853; HDA (part of metanephros) PMID:14651853; 4 more
- Agtpbp1: located in, IDA PMID:20620870; IEA
- Hdhd3: located in, HDA (part of heart) PMID:14651853; HDA (part of liver) PMID:14651853; HDA (part of brain) PMID:14651853; HDA (part of metanephros) PMID:14651853
- Ndufa11: located in, HDA (part of heart) PMID:14651853; HDA (part of liver) PMID:14651853; HDA (part of brain) PMID:14651853; HDA (part of metanephros) PMID:14651853; 2 more
- Snph: is active in, IBA | located in, HDA PMID:18614015
- Uqcrq: located in, HDA (part of heart) PMID:14651853; HDA (part of liver) PMID:14651853; HDA (part of brain) PMID:14651853; HDA (part of metanephros) PMID:14651853; 4 more
- Coxfa4l3: is active in, IBA | located in, HDA PMID:18614015
- Nudt6: is active in, ISO | located in, ISS; IEA; ISO
- Mrpl53: located in, HDA PMID:18614015; ISS; IEA; ISO
- Armcx1: is active in, IBA | located in, EXP PMID:22569362; EXP PMID:28009275; IEA; ISO
- 2310002L09Rik: located in, HDA PMID:18614015
- Pak5 (p21 (RAC1) activated kinase 5): located in, IDA PMID:12897128; HDA PMID:18614015; IEA; ISO
- Rtn4ip1 (reticulon 4 interacting protein 1): is active in, IBA | located in, HDA (part of liver) PMID:14651853; HDA (part of brain) PMID:14651853; HDA (part of metanephros) PMID:14651853; HDA PMID:18614015; 2 more
- Mrpl42: located in, HDA PMID:18614015; ISS; IEA; ISO
- Dnm3 (dynamin 3): located in, HDA (part of heart) PMID:14651853; HDA (part of liver) PMID:14651853; HDA (part of brain) PMID:14651853; HDA (part of metanephros) PMID:14651853
- Kansl2: is active in, IDA PMID:37813994 | located in, IEA
- Mrpl10: located in, HDA PMID:18614015; ISS; IEA; ISO
- Polrmt: located in, HDA (part of liver) PMID:14651853; HDA (part of brain) PMID:14651853; HDA (part of metanephros) PMID:14651853; HDA PMID:18614015; 3 more
- Slc25a1: is active in, IBA | located in, HDA (part of heart) PMID:14651853; HDA (part of liver) PMID:14651853; HDA (part of brain) PMID:14651853; HDA (part of metanephros) PMID:14651853; 2 more
- Qtrt2: located in, IDA PMID:19414587
- Cerk: located in, HDA PMID:18614015
- Mfn1: located in, HDA PMID:18614015; IEA; ISO
- Armc10: is active in, IBA | located in, HDA PMID:18614015; IEA; ISO
- Ndufb3: located in, HDA (part of heart) PMID:14651853; HDA (part of liver) PMID:14651853; HDA (part of brain) PMID:14651853; HDA (part of metanephros) PMID:14651853; 2 more
- Stom: located in, IDA PMID:25262680; IEA; ISO
- Fth1: located in, HDA PMID:18614015
- Mrpl50: located in, HDA (part of heart) PMID:14651853; HDA (part of liver) PMID:14651853; HDA (part of brain) PMID:14651853; HDA (part of metanephros) PMID:14651853; 4 more
- Myg1: located in, ISO; ISS; IEA
- Hpdl: is active in, IBA | located in, IDA PMID:32707086; ISS; IEA; ISO
- Prdx2: located in, HDA PMID:18614015
- Gcat: is active in, IBA | located in, HDA (part of heart) PMID:14651853; HDA (part of liver) PMID:14651853; HDA (part of brain) PMID:14651853; HDA (part of metanephros) PMID:14651853; 4 more
- Ndufs2: located in, HDA (part of heart) PMID:14651853; HDA (part of liver) PMID:14651853; HDA (part of brain) PMID:14651853; HDA (part of metanephros) PMID:14651853; 4 more
- Mcat (malonyl CoA:ACP acyltransferase (mitochondrial)): is active in, IBA | located in, HDA PMID:18614015; ISS; IEA; ISO
- Timm13 (translocase of inner mitochondrial membrane 13): located in, HDA (part of heart) PMID:14651853; HDA (part of liver) PMID:14651853; HDA (part of brain) PMID:14651853; HDA (part of metanephros) PMID:14651853; 2 more
- Twnk: is active in, IBA | located in, IDA PMID:11431692; HDA PMID:18614015; IEA
- Mix23: is active in, IBA | located in, HDA PMID:18614015
- Polg: located in, HDA (part of liver) PMID:14651853; HDA (part of brain) PMID:14651853; HDA (part of metanephros) PMID:14651853; HDA PMID:18614015; 3 more
- Uros: located in, HDA (part of liver) PMID:14651853; HDA (part of brain) PMID:14651853; HDA (part of metanephros) PMID:14651853
- Hsdl1 (hydroxysteroid dehydrogenase like 1): is active in, IBA | located in, HDA PMID:18614015; IEA; ISO
- Vwa8: located in, HDA (part of heart) PMID:14651853; HDA (part of liver) PMID:14651853; HDA (part of brain) PMID:14651853; HDA (part of metanephros) PMID:14651853; 3 more
- Ptrh1: located in, HDA PMID:18614015
- Tmem14c: located in, HDA (part of liver) PMID:14651853; HDA (part of brain) PMID:14651853; HDA (part of metanephros) PMID:14651853; IDA PMID:14651853; 1 more
- Tomm5: located in, HDA PMID:18614015; ISO
- Bnip3: located in, HDA (part of heart) PMID:14651853; HDA (part of liver) PMID:14651853; HDA (part of brain) PMID:14651853; HDA (part of metanephros) PMID:14651853; 3 more
- Sult4a1: located in, IDA PMID:29109113
- Prodh2: is active in, IMP PMID:26655602; IBA | located in, HDA PMID:18614015; IEA
- Dusp18: located in, ISS PMID:18385140
- Cox5a: located in, IDA PMID:14645204; HDA (part of heart) PMID:14651853; HDA (part of liver) PMID:14651853; HDA (part of brain) PMID:14651853; 5 more
- Acat1: is active in, IBA | located in, HDA (part of heart) PMID:14651853; HDA (part of liver) PMID:14651853; HDA (part of brain) PMID:14651853; HDA (part of metanephros) PMID:14651853; 4 more
- Mrpl2: located in, HDA PMID:18614015; ISS; IEA; ISO
- Nme6: is active in, IBA | located in, HDA PMID:18614015; ISS; IEA; ISO
- Pts: is active in, IBA | located in, HDA PMID:18614015; ISO
- Kars1: is active in, IBA | located in, HDA PMID:18614015; IEA; ISO
- Tmem65: is active in, IBA | located in, HDA PMID:18614015
- mt-Atp8: located in, HDA PMID:18614015
- Yars2: is active in, IBA | located in, HDA PMID:18614015; IEA; ISO
- Sack1a: located in, IDA PMID:35931121; IEA
- Romo1: located in, HDA (part of heart) PMID:14651853; HDA (part of liver) PMID:14651853; HDA (part of brain) PMID:14651853; HDA (part of metanephros) PMID:14651853; 4 more
- Timm23: located in, HDA (part of liver) PMID:14651853; HDA (part of brain) PMID:14651853; HDA (part of metanephros) PMID:14651853; IDA PMID:17035996; 3 more
- Nt5dc3: located in, HDA PMID:18614015
- Eefsec: located in, HDA PMID:18614015
- Gcdh: located in, HDA (part of heart) PMID:14651853; HDA (part of liver) PMID:14651853; HDA (part of brain) PMID:14651853; HDA (part of metanephros) PMID:14651853; 3 more
- Mrpl27: located in, HDA (part of heart) PMID:14651853; HDA (part of liver) PMID:14651853; HDA (part of brain) PMID:14651853; HDA (part of metanephros) PMID:14651853; 3 more
- Tamm41: is active in, IBA; ISO | located in, HDA (part of heart) PMID:14651853; HDA (part of liver) PMID:14651853; HDA (part of brain) PMID:14651853; HDA (part of metanephros) PMID:14651853; 1 more
- Pck2: is active in, IBA; ISO | located in, HDA (part of heart) PMID:14651853; HDA (part of liver) PMID:14651853; HDA (part of brain) PMID:14651853; HDA (part of metanephros) PMID:14651853; 4 more
- Acat2: located in, HDA PMID:18614015
- Mpc1: located in, HDA PMID:18614015; ISO
- Mrpl9: located in, HDA (part of liver) PMID:14651853; HDA (part of brain) PMID:14651853; HDA (part of metanephros) PMID:14651853; HDA PMID:18614015; 3 more
- Opa1: located in, IDA PMID:11847212; HDA (part of heart) PMID:14651853; HDA (part of liver) PMID:14651853; HDA (part of brain) PMID:14651853; 5 more
- Prkce (protein kinase C, epsilon): located in, IDA (part of heart) PMID:11884367
- Prkn (parkin RBR E3 ubiquitin protein ligase): colocalizes with, IEA; ISO | located in, IDA (part of primary neuron (sensu Teleostei); part of brain) PMID:23858059; IDA PMID:32047033; IEA; ISS; 1 more
- Casp8: located in, HDA PMID:18614015
- Mrps23: is active in, IBA | located in, HDA PMID:18614015; IEA; ISS; ISO
- Uqcc5: located in, HDA PMID:18614015
- Acot1: located in, HDA PMID:18614015; ISO
- Gpx1: is active in, IBA | located in, IMP (part of liver) PMID:10754271; HDA (part of heart) PMID:14651853; HDA (part of liver) PMID:14651853; HDA (part of brain) PMID:14651853; 5 more
- Nxnl1: is active in, IBA | located in, HDA (part of liver) PMID:14651853; HDA (part of brain) PMID:14651853; HDA (part of metanephros) PMID:14651853; ISS; 2 more
- Sirt3 (sirtuin 3): is active in, ISO | located in, IDA PMID:17923681; HDA PMID:18614015; IDA PMID:26767982; IDA PMID:19241369; 3 more
- Cry1: located in, HDA PMID:18614015; IDA PMID:9801304
- Aifm2: located in, HDA PMID:18614015; ISO; IEA
- Cpt2: is active in, IBA | located in, HDA (part of heart) PMID:14651853; HDA (part of liver) PMID:14651853; HDA (part of brain) PMID:14651853; HDA (part of metanephros) PMID:14651853; 3 more
- Sdhc: located in, HDA (part of heart) PMID:14651853; HDA (part of liver) PMID:14651853; HDA (part of brain) PMID:14651853; HDA (part of metanephros) PMID:14651853; 4 more
- Mrs2: located in, HDA PMID:18614015; IEA; ISO
- Fbxw7: located in, IDA (part of primary neuron (sensu Teleostei); part of brain) PMID:23858059
- Rab4b: located in, HDA PMID:18614015
- C330018D20Rik (RIKEN cDNA C330018D20 gene): located in, HDA PMID:18614015
- Prelid2: located in, HDA PMID:18614015
- Tusc3: located in, HDA (part of heart) PMID:14651853; HDA (part of liver) PMID:14651853; HDA (part of brain) PMID:14651853; HDA (part of metanephros) PMID:14651853
- Slc35b3 (solute carrier family 35, member B3): located in, HDA (part of heart) PMID:14651853; HDA (part of liver) PMID:14651853; HDA (part of brain) PMID:14651853; HDA (part of metanephros) PMID:14651853
- Pank2 (pantothenate kinase 2): located in, HDA PMID:18614015; IMP (part of brain) PMID:22983956; IEA; ISO
- Slc25a35: located in, HDA PMID:18614015
- Hibadh: is active in, IBA; ISO; IEA | located in, HDA (part of heart) PMID:14651853; HDA (part of liver) PMID:14651853; HDA (part of brain) PMID:14651853; HDA (part of metanephros) PMID:14651853; 2 more
- Cox6a1: located in, HDA (part of heart) PMID:14651853; HDA (part of liver) PMID:14651853; HDA (part of brain) PMID:14651853; HDA (part of metanephros) PMID:14651853; 3 more
- Chchd4: located in, HDA PMID:18614015; IDA PMID:24101517; IEA; ISO; 1 more
- Cidea: located in, IDA PMID:12910269
- Becn1: colocalizes with, IEA; ISO | located in, EXP PMID:21364619; IEA; ISO
- Pnkd: is active in, IBA | located in, HDA PMID:18614015; ISS; IEA; ISO
- Cybb: located in, HDA (part of liver) PMID:14651853; HDA (part of brain) PMID:14651853; HDA (part of metanephros) PMID:14651853
- Yme1l1: located in, HDA PMID:18614015; ISS; IEA; ISO
- Gtpbp3: is active in, IBA | located in, HDA PMID:18614015; IEA; ISO
- Ndufaf4: is active in, IBA | located in, HDA PMID:18614015; IEA; ISO
- Acss1: is active in, IBA | located in, HDA PMID:18614015
- Tfb2m: located in, HDA PMID:18614015; IEA; ISO
- Hspd1: is active in, IDA PMID:26644517 | located in, IDA (part of hepatocyte) PMID:12931191; HDA (part of heart) PMID:14651853; HDA (part of liver) PMID:14651853; HDA (part of brain) PMID:14651853; 12 more
- Mrpl20: located in, HDA PMID:18614015; ISS; IEA; ISO
- Smdt1: located in, HDA PMID:18614015; IEA; ISO
- Uqcrh: located in, HDA (part of heart) PMID:14651853; HDA (part of liver) PMID:14651853; HDA (part of brain) PMID:14651853; HDA (part of metanephros) PMID:14651853; 2 more
- Acaca (acetyl-Coenzyme A carboxylase alpha): is active in, IBA | located in, HDA PMID:18614015
- Samm50: located in, HDA PMID:18614015; ISS; IEA; ISO
- Macrod1: located in, HDA (part of heart) PMID:14651853; HDA (part of liver) PMID:14651853; HDA (part of brain) PMID:14651853; HDA (part of metanephros) PMID:14651853
- Dars2 (aspartyl-tRNA synthetase 2 (mitochondrial)): is active in, IBA | located in, HDA PMID:18614015; IEA; ISO
- Sdhaf1 (succinate dehydrogenase complex assembly factor 1): is active in, IBA | located in, HDA PMID:18614015; IEA; ISS; ISO
- Tmtc1: located in, HDA PMID:18614015
- Mrpl54: located in, HDA PMID:18614015; ISS; IEA; ISO
- Gimap8: located in, EXP PMID:16088918; IEA
- Cpox (coproporphyrinogen oxidase): located in, HDA (part of liver) PMID:14651853; HDA (part of brain) PMID:14651853; HDA (part of metanephros) PMID:14651853; IDA PMID:15482256; 4 more
- Kyat3: is active in, IBA | located in, HDA PMID:18614015
- Abcc12: located in, HDA PMID:18614015
- Nit2: located in, HDA (part of heart) PMID:14651853; HDA (part of liver) PMID:14651853; HDA (part of brain) PMID:14651853; HDA (part of metanephros) PMID:14651853
- Sox4: located in, ISS; ISO
- Mterf1a: located in, IDA PMID:15582606; HDA PMID:18614015; IEA; ISO
- Ticam1: located in, IDA PMID:21703541; IEA
- mt-Atp6: located in, HDA PMID:18614015
- Mrpl12: located in, HDA PMID:18614015; IEA; ISO
- Rab3d: located in, HDA PMID:18614015
- Mrps24: located in, HDA PMID:18614015; IEA; ISS; ISO
- Pstk: located in, HDA PMID:18614015
- Mrps16: located in, HDA (part of liver) PMID:14651853; HDA (part of brain) PMID:14651853; HDA (part of metanephros) PMID:14651853; HDA PMID:18614015; 3 more
- Lyrm2: located in, HDA PMID:18614015; IEA; ISS
- Hax1: is active in, IBA | located in, HDA (part of heart) PMID:14651853; HDA (part of liver) PMID:14651853; HDA (part of brain) PMID:14651853; HDA (part of metanephros) PMID:14651853; 3 more
- Gprc5c: located in, HDA (part of heart) PMID:14651853; HDA (part of liver) PMID:14651853; HDA (part of brain) PMID:14651853; HDA (part of metanephros) PMID:14651853
- Nln: is active in, IEA; ISO | located in, HDA PMID:18614015
- Nfu1: is active in, IBA | located in, HDA PMID:18614015; IEA; ISO
- Acss3: located in, HDA PMID:18614015; ISO
- Fdps: is active in, ISO PMID:17198737 | located in, HDA PMID:18614015
- Tigar: located in, IDA PMID:24872551; IEA; ISO
- Fpgs: is active in, IBA | located in, HDA (part of liver) PMID:14651853; HDA (part of brain) PMID:14651853; HDA (part of metanephros) PMID:14651853; HDA PMID:18614015; 1 more
- Gpam (glycerol-3-phosphate acyltransferase, mitochondrial): is active in, IBA | located in, IDA PMID:12417724; HDA (part of liver) PMID:14651853; HDA (part of brain) PMID:14651853; HDA (part of metanephros) PMID:14651853; 2 more
- mt-Tm: located in, TAS PMID:7332926
- Timm8a1: located in, HDA (part of heart) PMID:14651853; HDA (part of liver) PMID:14651853; HDA (part of brain) PMID:14651853; HDA (part of metanephros) PMID:14651853; 3 more
- Scp2: located in, EXP PMID:11003606; HDA (part of heart) PMID:14651853; HDA (part of liver) PMID:14651853; HDA (part of brain) PMID:14651853; 7 more
- Sardh: is active in, IBA | located in, HDA (part of heart) PMID:14651853; HDA (part of liver) PMID:14651853; HDA (part of brain) PMID:14651853; HDA (part of metanephros) PMID:14651853; 3 more
- Acsf2: located in, HDA PMID:18614015; IEA
- Slc30a6: located in, HDA PMID:18614015
- Mtrf1l: is active in, IBA; ISO | located in, HDA PMID:18614015; ISS; IEA; ISO
- Mrpl24: is active in, IBA | located in, HDA PMID:18614015; ISS; IEA; ISO
- Abca9 (ATP-binding cassette, sub-family A member 9): located in, HDA PMID:18614015
- Ecsit: is active in, IBA | located in, HDA PMID:18614015; IDA PMID:22588174; ISS; IEA; 1 more
- Prelid3b: located in, HDA PMID:18614015
- Crym: located in, IDA (part of circulating fibrocyte; part of spiral ligament) PMID:18448257
- Nenf: located in, IDA PMID:31536960; IEA; ISO
- Ctu1: located in, HDA PMID:18614015
- Mrpl45: is active in, IBA; ISO | located in, HDA PMID:18614015; ISS; IEA; ISO
- Mtx2: located in, HDA (part of heart) PMID:14651853; HDA (part of liver) PMID:14651853; HDA (part of brain) PMID:14651853; HDA (part of metanephros) PMID:14651853; 3 more
- Sod2: is active in, IBA | located in, IDA (part of hepatocyte; part of liver) PMID:11583975; IDA (part of hepatocyte) PMID:12931191; HDA (part of heart) PMID:14651853; HDA (part of liver) PMID:14651853; 11 more
- Adsl: located in, HDA PMID:18614015
- Ndufs4: is active in, IBA | located in, HDA (part of heart) PMID:14651853; HDA (part of liver) PMID:14651853; HDA (part of brain) PMID:14651853; HDA (part of metanephros) PMID:14651853; 3 more
- Dip2a: located in, IDA PMID:30672040; IEA
- Foxo3: colocalizes with, IDA (existence overlaps cellular response to glucose starvation) PMID:23283301; IEA; ISO
- Nudt19: located in, HDA (part of heart) PMID:14651853; HDA (part of liver) PMID:14651853; HDA (part of brain) PMID:14651853; HDA (part of metanephros) PMID:14651853; 1 more
- Nat8l: located in, IDA PMID:24155240; ISS; ISO; IEA
- Gykl1: located in, HDA PMID:18614015
- Iba57: located in, HDA PMID:18614015; ISS; IEA; ISO
- Acod1: is active in, IBA | located in, IDA PMID:19014335; IEA
- Mmp2: located in, IDA (part of heart) PMID:22509276; IEA
- Akap1: is active in, IBA | located in, HDA (part of heart) PMID:14651853; HDA (part of liver) PMID:14651853; HDA (part of brain) PMID:14651853; HDA (part of metanephros) PMID:14651853; 4 more
- Mgarp: located in, IDA PMID:19325000; EXP PMID:19528298; EXP PMID:20107910; IDA PMID:21447634; 3 more
- Ndufa5: located in, HDA (part of heart) PMID:14651853; HDA (part of liver) PMID:14651853; HDA (part of brain) PMID:14651853; HDA (part of metanephros) PMID:14651853; 1 more
- Rpl35a: located in, HDA PMID:18614015
- Wars2: is active in, IBA | located in, HDA (part of liver) PMID:14651853; HDA (part of brain) PMID:14651853; HDA (part of metanephros) PMID:14651853; HDA PMID:18614015; 3 more
